Organism: Saccharomyces cerevisiae S288C
Source: Saccharomyces Genome Database phenotype annotations

Genes whose perturbation gives this phenotype (1):
- URE2 (glutathione peroxidase): null, classical genetics, Decreased accumulation at 15 h time point PMID:34152451

Phenotype: chemical compound accumulation: decreased (alpha,alpha-trehalose)
Parent terms: is a chemical compound accumulation: decreased
